GO term: regulation of branching involved in prostate gland morphogenesis
Species: Mus musculus
Database: Gene Ontology annotations
Description: Any process that modulates the rate, frequency, or extent of prostate gland branching, the process in which the branching structure of the prostate gland is generated and organized. A branch is a division or offshoot from a main stem.
Identifier: GO:0060687
Parent terms: is a regulation of morphogenesis of a branching structure; is a regulation of morphogenesis of an epithelium; is a regulation of reproductive process
Regulates: regulates branching involved in prostate gland morphogenesis
Aspect: biological process
Evidence codes: IMP mutant phenotype

Genes annotated directly (6):
- Sfrp1 (secreted frizzled-related protein 1): acts upstream of or within, IMP (regulates branching involved in prostate gland morphogenesis) PMID:18371946
- Bmp4 (bone morphogenetic protein 4): acts upstream of or within, IMP (regulates branching involved in prostate gland morphogenesis) PMID:15772937
- Bmp7 (bone morphogenetic protein 7): acts upstream of or within, IMP (regulates branching involved in prostate gland morphogenesis) PMID:16324690
- Esr1 (estrogen receptor 1 (alpha)): acts upstream of or within, IMP (regulates branching involved in prostate gland morphogenesis) PMID:15665095; IMP (regulates branching involved in prostate gland morphogenesis) PMID:18755802
- Hoxd13 (homeobox D13): acts upstream of or within, IMP (regulates branching involved in prostate gland morphogenesis) PMID:9097018
- Rxra (retinoid X receptor alpha): acts upstream of or within, IMP (regulates branching involved in prostate gland morphogenesis) PMID:12183441
